Organism: Homo sapiens
Source: miEAA, MNDR precursor

microRNAs (419):
hsa-let-7a-1 hsa-let-7a-3 hsa-let-7b hsa-let-7c hsa-let-7d hsa-let-7e hsa-let-7f-1 hsa-let-7f-2 hsa-let-7g hsa-let-7i hsa-mir-1-1 hsa-mir-1-2 hsa-mir-100 hsa-mir-101-1 hsa-mir-103a-1 hsa-mir-103b-1 hsa-mir-103b-2 hsa-mir-105-1 hsa-mir-105-2 hsa-mir-106a hsa-mir-106b hsa-mir-107 hsa-mir-10a hsa-mir-10b hsa-mir-1181
hsa-mir-1207 hsa-mir-122 hsa-mir-1224 hsa-mir-1225 hsa-mir-1226 hsa-mir-1227 hsa-mir-1229 hsa-mir-1231 hsa-mir-1233-1 hsa-mir-1233-2 hsa-mir-1234 hsa-mir-124-1 hsa-mir-124-2 hsa-mir-124-3 hsa-mir-1245a hsa-mir-1245b hsa-mir-1249 hsa-mir-1258 hsa-mir-125a hsa-mir-125b-1 hsa-mir-125b-2 hsa-mir-126 hsa-mir-1266 hsa-mir-127 hsa-mir-1271
hsa-mir-1273c hsa-mir-1275 hsa-mir-128-1 hsa-mir-128-2 hsa-mir-1285-1 hsa-mir-1285-2 hsa-mir-1286 hsa-mir-129-1 hsa-mir-129-2 hsa-mir-1293 hsa-mir-1296 hsa-mir-1301 hsa-mir-1302-1 hsa-mir-1302-2 hsa-mir-1302-3 hsa-mir-1302-4 hsa-mir-1302-5 hsa-mir-1302-6 hsa-mir-1302-7 hsa-mir-1302-8 hsa-mir-1303 hsa-mir-1307 hsa-mir-130a hsa-mir-130b hsa-mir-132
hsa-mir-1322 hsa-mir-133a-1 hsa-mir-133a-2 hsa-mir-133b hsa-mir-134 hsa-mir-135a-1 hsa-mir-135b hsa-mir-136 hsa-mir-137 hsa-mir-138-1 hsa-mir-139 hsa-mir-140 hsa-mir-141 hsa-mir-142 hsa-mir-143 hsa-mir-145 hsa-mir-1469 hsa-mir-146a hsa-mir-146b hsa-mir-1471 hsa-mir-148a hsa-mir-148b hsa-mir-149 hsa-mir-150 hsa-mir-151a
hsa-mir-151b hsa-mir-152 hsa-mir-154 hsa-mir-155 hsa-mir-15a hsa-mir-15b hsa-mir-16-1 hsa-mir-16-2 hsa-mir-17 hsa-mir-181a-1 hsa-mir-181b-1 hsa-mir-181b-2 hsa-mir-181c hsa-mir-181d hsa-mir-182 hsa-mir-183 hsa-mir-184 hsa-mir-185 hsa-mir-186 hsa-mir-187 hsa-mir-188 hsa-mir-18a hsa-mir-18b hsa-mir-1909 hsa-mir-190a
hsa-mir-191 hsa-mir-1915 hsa-mir-192 hsa-mir-193a hsa-mir-194-1 hsa-mir-194-2 hsa-mir-195 hsa-mir-196a-1 hsa-mir-196b hsa-mir-197 hsa-mir-198 hsa-mir-199a-1 hsa-mir-199b hsa-mir-19a hsa-mir-19b-1 hsa-mir-19b-2 hsa-mir-200a hsa-mir-200b hsa-mir-200c hsa-mir-202 hsa-mir-203a hsa-mir-205 hsa-mir-206 hsa-mir-208a hsa-mir-208b
hsa-mir-20a hsa-mir-21 hsa-mir-210 hsa-mir-2110 hsa-mir-212 hsa-mir-214 hsa-mir-216a hsa-mir-216b hsa-mir-221 hsa-mir-222 hsa-mir-223 hsa-mir-224 hsa-mir-2355 hsa-mir-23a hsa-mir-23b hsa-mir-24-1 hsa-mir-25 hsa-mir-26a-1 hsa-mir-26a-2 hsa-mir-26b hsa-mir-27a hsa-mir-27b hsa-mir-28 hsa-mir-299 hsa-mir-29a
hsa-mir-29b-1 hsa-mir-29b-2 hsa-mir-29c hsa-mir-301a hsa-mir-301b hsa-mir-302a hsa-mir-302c hsa-mir-30a hsa-mir-30b hsa-mir-30c-1 hsa-mir-30c-2 hsa-mir-30d hsa-mir-30e hsa-mir-31 hsa-mir-3130-1 hsa-mir-3130-2 hsa-mir-3151 hsa-mir-3179-1 hsa-mir-3179-2 hsa-mir-3179-3 hsa-mir-3186 hsa-mir-3196 hsa-mir-32 hsa-mir-320a hsa-mir-320b-1
hsa-mir-320b-2 hsa-mir-320c-1 hsa-mir-320c-2 hsa-mir-320d-1 hsa-mir-320d-2 hsa-mir-323a hsa-mir-323b hsa-mir-324 hsa-mir-328 hsa-mir-329-1 hsa-mir-329-2 hsa-mir-330 hsa-mir-331 hsa-mir-335 hsa-mir-337 hsa-mir-338 hsa-mir-339 hsa-mir-33a hsa-mir-33b hsa-mir-340 hsa-mir-342 hsa-mir-345 hsa-mir-34a hsa-mir-34b hsa-mir-34c
hsa-mir-361 hsa-mir-362 hsa-mir-363 hsa-mir-365a hsa-mir-365b hsa-mir-369 hsa-mir-370 hsa-mir-372 hsa-mir-373 hsa-mir-374a hsa-mir-374b hsa-mir-376a-1 hsa-mir-376a-2 hsa-mir-376b hsa-mir-376c hsa-mir-377 hsa-mir-378a hsa-mir-378b hsa-mir-378c hsa-mir-378d-1 hsa-mir-378d-2 hsa-mir-378e hsa-mir-378f hsa-mir-378h hsa-mir-378i
hsa-mir-379 hsa-mir-381 hsa-mir-382 hsa-mir-383 hsa-mir-3940 hsa-mir-409 hsa-mir-410 hsa-mir-411 hsa-mir-423 hsa-mir-424 hsa-mir-425 hsa-mir-429 hsa-mir-431 hsa-mir-432 hsa-mir-433 hsa-mir-449c hsa-mir-450a-1 hsa-mir-450a-2 hsa-mir-450b hsa-mir-452 hsa-mir-454 hsa-mir-455 hsa-mir-483 hsa-mir-485 hsa-mir-486-1
hsa-mir-487a hsa-mir-487b hsa-mir-488 hsa-mir-489 hsa-mir-490 hsa-mir-491 hsa-mir-493 hsa-mir-494 hsa-mir-497 hsa-mir-499a hsa-mir-499b hsa-mir-500a hsa-mir-500b hsa-mir-501 hsa-mir-502 hsa-mir-503 hsa-mir-505 hsa-mir-506 hsa-mir-508 hsa-mir-509-1 hsa-mir-509-2 hsa-mir-509-3 hsa-mir-510 hsa-mir-512-1 hsa-mir-512-2
hsa-mir-513a-1 hsa-mir-513a-2 hsa-mir-513b hsa-mir-513c hsa-mir-514a-1 hsa-mir-514a-2 hsa-mir-514a-3 hsa-mir-515-1 hsa-mir-515-2 hsa-mir-516a-1 hsa-mir-516a-2 hsa-mir-516b-1 hsa-mir-516b-2 hsa-mir-517a hsa-mir-517c hsa-mir-518a-1 hsa-mir-518a-2 hsa-mir-518b hsa-mir-518c hsa-mir-518e hsa-mir-518f hsa-mir-519a-1 hsa-mir-519a-2 hsa-mir-519b hsa-mir-519d
hsa-mir-519e hsa-mir-520a hsa-mir-520d hsa-mir-520f hsa-mir-520g hsa-mir-521-1 hsa-mir-521-2 hsa-mir-522 hsa-mir-523 hsa-mir-524 hsa-mir-526a-1 hsa-mir-526a-2 hsa-mir-526b hsa-mir-539 hsa-mir-542 hsa-mir-548a-1 hsa-mir-548a-2 hsa-mir-548a-3 hsa-mir-548b hsa-mir-548c hsa-mir-548d-1 hsa-mir-548d-2 hsa-mir-548o hsa-mir-550a-1 hsa-mir-550a-2
hsa-mir-550a-3 hsa-mir-550b-1 hsa-mir-550b-2 hsa-mir-552 hsa-mir-557 hsa-mir-561 hsa-mir-564 hsa-mir-570 hsa-mir-574 hsa-mir-575 hsa-mir-582 hsa-mir-584 hsa-mir-590 hsa-mir-593 hsa-mir-598 hsa-mir-601 hsa-mir-605 hsa-mir-615 hsa-mir-616 hsa-mir-622 hsa-mir-623 hsa-mir-624 hsa-mir-625 hsa-mir-628 hsa-mir-629
hsa-mir-630 hsa-mir-642a hsa-mir-642b hsa-mir-649 hsa-mir-652 hsa-mir-654 hsa-mir-655 hsa-mir-659 hsa-mir-660 hsa-mir-663a hsa-mir-668 hsa-mir-671 hsa-mir-675 hsa-mir-7-1 hsa-mir-7-3 hsa-mir-708 hsa-mir-711 hsa-mir-718 hsa-mir-744 hsa-mir-758 hsa-mir-760 hsa-mir-765 hsa-mir-766 hsa-mir-767 hsa-mir-873
hsa-mir-874 hsa-mir-877 hsa-mir-885 hsa-mir-892b hsa-mir-9-1 hsa-mir-9-3 hsa-mir-92a-1 hsa-mir-92a-2 hsa-mir-92b hsa-mir-939 hsa-mir-941-1 hsa-mir-941-3 hsa-mir-941-4 hsa-mir-942 hsa-mir-95 hsa-mir-96 hsa-mir-98 hsa-mir-99a hsa-mir-99b

microRNA set: Cancer
